KIF20B
Homo sapiens, miEAA, miRTarBase mature

microRNAs (3):
- hsa-miR-188-5p
- hsa-miR-192-5p
- hsa-miR-215-5p
